TG(15:0/18:3(9Z,12Z,15Z)/18:1(11Z))
Homo sapiens, Harmonizome dataset HMDB Metabolites of Enzymes

Link: http://www.hmdb.ca/metabolites/HMDB43635
Set type: metabolite
Association: protein-metabolite associations by manual literature curation
Measurement: association by literature curation

Genes (34):
- APOA1 (apolipoprotein A1)
- APOA4 (apolipoprotein A4)
- APOA5 (apolipoprotein A5)
- APOB (apolipoprotein B)
- APOC3 (apolipoprotein C3)
- APOE (apolipoprotein E)
- CD36 (CD36 molecule (CD36 blood group))
- CEL (carboxyl ester lipase)
- CES1 (carboxylesterase 1)
- CETP (cholesteryl ester transfer protein)
- CPT1A (carnitine palmitoyltransferase 1A)
- CPT1B (carnitine palmitoyltransferase 1B)
- CPT2 (carnitine palmitoyltransferase 2)
- DGAT1 (diacylglycerol O-acyltransferase 1)
- DGAT2 (diacylglycerol O-acyltransferase 2)
- LIPA (lipase A, lysosomal acid type)
- LIPC (lipase C, hepatic type)
- LIPE (lipase E, hormone sensitive type)
- LIPF (lipase F, gastric type)
- LIPG (lipase G, endothelial type)
- LPL (lipoprotein lipase)
- MGLL (monoglyceride lipase)
- MOGAT1 (monoacylglycerol O-acyltransferase 1)
- MOGAT2 (monoacylglycerol O-acyltransferase 2)
- MOGAT3 (monoacylglycerol O-acyltransferase 3)
- MTTP (microsomal triglyceride transfer protein)
- P4HB (prolyl 4-hydroxylase subunit beta)
- PLB1 (phospholipase B1)
- PNLIP (pancreatic lipase)
- PNLIPRP1 (pancreatic lipase related protein 1)
- PNLIPRP2 (pancreatic lipase related protein 2 (gene/pseudogene))
- PNPLA3 (patatin like domain 3, 1-acylglycerol-3-phosphate O-acyltransferase)
- PNPLA4 (patatin like domain 4, phospholipase and triacylglycerol lipase)
- SLC27A1 (solute carrier family 27 member 1)
